Gene list: LINC02642
Species: Homo sapiens
Database: Enrichr library lncHUB lncRNA Co-Expression
Set type: genes whose expression correlates most with the named gene across public RNA-seq samples
Resource: https://amp.pharm.mssm.edu/lnchub/

Genes (100):
SASH3, LY86, LAPTM5, LTA, LILRB4, GPR34, SPATC1, BORCS8-MEF2B, NLRP11, CNR2, CD37, TNFRSF13C, BFSP2, KBTBD8, TRIM42, GRAP, CD53, CD86, SIT1, VAV1, SAMSN1, IL4, LIMD2, CCDC195, P2RY12,
HCST, ADORA3, FCRL2, LPXN, PTPRCAP, ELL3, GNGT2, FCRL5, TNFRSF13B, IRF8, CD79B, NIBAN3, NCF1, MAP4K1, EBI3, BLK, SP140, HMHB1, MS4A1, HLA-DOB, NECAP2, FCRL3, BATF, LAT2, HVCN1,
SIGLEC10, ZC3H12D, FERMT3, STAG3, CD48, PRDM15, GRAPL, DTX1, FCER2, POU2AF1, RAB33A, WAS, PLA2G2D, GCSAM, POU2F2, BTK, CD22, KLHL6, TIPE2, TLR9, CD180, TNFRSF17, HCLS1, CD19, CLEC17A,
EVI2A, RGS13, SPMIP7, CORO1A, ARHGAP25, CD72, SH2B2, SIGLEC8, CD79A, IL21R, PPP1R16B, CD27, PAX5, RFTN1, COMMD1, P2RX5, DNAJC5B, TLR10, TMIGD3, MEF2B, VPREB3, MCOLN2, CLECL1, IL40, CD83
